Gene set: cell periphery (part 1 of 2)
Species: Homo sapiens
Database: Harmonizome dataset COMPARTMENTS Curated Protein Localization Evidence Scores
Description: The part of a cell encompassing the cell cortex, the plasma membrane, and any external encapsulating structures. (Gene Ontology, GO_0071944)
Set type: cellular component
Association: protein-cellular component associations by integrating evidence from manual literature curation
Measurement: association by literature curation

Genes (4495):
ITGA8, ITGA1, ITGA2, ITGA3, ITGA4, TRHR, ITGAV, ITGAL, ITGAD, ART3, ART4, PRKAR2A, PRKAR2B, MAGT1, OR2K2, CALM2, CALM3, CALM1, PTPN13, HLA-DQB1, HLA-DQB3, HLA-DQB2, OR52N4, OR52N5, OR52N2,
OR52N1, LRRC26, ALPP, ALPI, ALPL, OR8U3, NPC1, DAG1, OR1S1, OR1S2, FCER1A, GJC2, GJC1, CRIPTO, SLC17A5, SLC17A3, ITCH, ADRA2C, SMPD3, NPY2R, PLA2G3, CCDC78, EPB41L3, DKK1, OR6V1,
CNR1, ADAM10, ADAM12, G3BP1, OPALIN, OR2T34, OR2T35, OR2T33, OR4A47, ATP7A, ATP7B, GJB6, GABBR1, ARHGAP44, CDC42EP2, TESC, AOC2, ADCY1, ADCY2, ADCY3, ADCY10, OPN1MW, KCNA5, OR8J3, OR8J1,
OR2C3, OR2C1, OR51A2, MRGPRF, MRGPRG, MTM1, SPATA13, GPR146, GPR142, GPR143, GPR148, GPR149, HLA-B, DAGLA, DAGLB, RIN1, RASA3, AMER1, OR5J2, GPR152, GPR150, GPR157, SPTA1, OR4L1, ADGRL4,
ADGRL2, ADGRL3, ADAP1, ADAP2, NOTCH4, NOTCH2, NOTCH3, RAPGEF6, RAPGEF2, NMBR, GLDN, MARK1, MARK2, MARK3, AIF1, STOM, OR13G1, GPC1, GPC4, OR10S1, CALY, RFFL, LSAMP, SPRR4, CSF1R,
OR7A5, CYTH1, GCGR, CYTH3, CYTH2, CYTH4, CDH20, FLRT1, FLRT3, FLRT2, CD247, LYPD3, RGS2, CD28, CD27, CD24, FAT1, OR4F29, OR4F21, OR8B2, OR8B3, OR8B4, OR8B8, NLGN4X, NCR1,
OR5B3, OR5B2, OR4D1, OR4D2, OR4D5, OR4D6, ADGRD2, ADGRD1, KRIT1, TRABD2A, SCRIB, PRTN3, CTSG, AMMECR1, GPR62, GPR63, GPR61, GPR68, OR14J1, NRCAM, LYN, FERMT2, USP6NL, SI, NRP1,
OR1J4, SIGLEC10, EPOR, OR2M2, BASP1, SLC23A2, FCRL6, HTR1D, PDCD1LG2, AGER, GRIA4, SCNN1B, SCNN1A, SCUBE1, FGF1, GLRB, EPHA5, EPHA3, EPHA2, EPHA1, CD200R1, ARL6, TF, NECTIN1, MC3R,
SLC4A4, SLC4A1, ITGB1, ITGB3, ITGB2, ITGB5, ITGB4, ITGB7, ITGB8, IL9R, C1QBP, TAAR5, TAAR6, TAAR1, TAAR2, TAAR8, ABCB6, ABCB5, ABCB4, KCNV2, ITGA10, ITGA11, CCKBR, SLCO2B1, CD58,
STIM1, STIM2, ANTXR1, ANTXR2, OR51S1, C8A, MAP7, PTPN22, MAPT, HLA-DQA1, HLA-DQA2, UTS2R, OR4K13, CHRNA4, CHRNA5, CHRNA6, CHRNA7, CHRNA1, CHRNA2, CHRNA3, FSHR, MUC4, PTH2R, MDGA1, SLCO1A2,
CXADR, NPY1R, TTC17, SLC31A1, CATIP, CEMIP, EPCAM, PCM1, RAB40AL, P2RX2, DST, GRIN3A, FADD, PCDH12, PVR, ALPG, COMT, OR52L2P, MS4A2, DSC3, DSC1, OR2F1, MAPK3, MAPK1, SERPINA5,
MUC17, MUC16, MUC12, OR52K1, GPR119, OR2L3, RASGRP2, RASGRP3, RASGRP1, RASGRP4, HCK, NEDD9, P2RY14, P2RY10, P2RY11, P2RY13, OR5W2, OGT, XG, CRHR1, FCHO1, GEM, RIC8B, OR1E2, OR1E1,
MIEN1, DRD5, DRD3, DRD1, ENTPD2, TBXA2R, APBB1, DIAPH1, GABRR1, GABRR2, HSD17B7, PARD3, PSKH1, IL33R, TNFRSF21, TNFRSF25, SLC29A2, SLC29A1, OR5AK3P, OR10Z1, CD244, PFKM, CDH11, CDH13, CDH12,
CDH15, CDH19, CDH18, OR4A16, OR4A15, NPBWR1, HTR1A, CKAP4, ITSN1, TREH, NPHS2, NPHS1, TMEM50B, CD52, CD53, CD55, CD59, SLC11A1, OR9I1, OR5D18, OR5D13, OR5D14, OR5D16, TCIRG1, EEA1,
NPFFR2, NPFFR1, TRADD, F2RL3, F2RL2, F2RL1, NPBWR2, SLC52A1, SLC52A3, SLC52A2, OR2AK2, CALHM1, HPN, KRAS, ADAM9, ERMAP, ITM2C, OR1M1, ACVR1, TBC1D10C, TBC1D10A, ENOX2, TMEM67, SLC7A9, MCAM,
ITM2B, PTPRCAP, DUOX1, RAB22A, OR5H15, OR5H14, OR7E24, OR10R2, OR11L1, NOX1, MTFR1, CNKSR1, CYSLTR2, CYSLTR1, PTGIS, PTGIR, PDE2A, ESYT1, ESYT2, ESYT3, CXCR3, CXCR2, CXCR1, CXCR6, CXCR5,
CXCR4, CLRN1, OR9A2, OR9A4, PALM, OR2V2, TBC1D10B, PRSS8, DLL1, NAALADL1, AQP7, AQP4, AQP5, AQP2, AQP3, ADORA1, ADORA3, RACK1, ARL4A, KCNS1, KCNS3, SLCO2A1, OR2M5, OR2M4, OR2M7,
OR2M3, S100A12, CACNA2D1, GRK4, GRK5, ADGRA1, ADGRA3, ADGRA2, SYNE1, SYNE2, OR8B12, STK10, GPR15, GPR19, GPR18, KCNMA1, OR14C36, ZNRF3, ZNRF2, FLNA, SIT1, PLCG2, PLA2R1, CTNNA1, OR5AU1,
TM7SF3, GP6, OR13J1, LCT, NPY4R, GABRB1, GABRB3, OR56A4, OR56A3, OR56A1, TGFA, PREX1, SLC14A2, SLC14A1, OXGR1, OR10J5, OR10J1, OR10J3, GRIN1, SWAP70, PHLDA3, LRPAP1, OR6P1, MGRN1, MR1,
APP, APC, MRGPRE, APLNR, CLIC4, AP2A1, CSF2RB, CSF2RA, DMD, GAB2, MPIG6B, OR8U1, EREG, ASAP2, OCRL, CALCRL, OLR1, IL4R, ABCG1, ABCG2, PLSCR2, PLSCR3, PLSCR1, SLA2, PKD1,
PPAN-P2RY11, GNA15, OR51H1, RAP1B, OR51V1, LDLR, CAVIN3, OR52L1, HVCN1, OR5T1, OR5T3, OR5T2, ATP6V0A4, ATP6V0A1, ATP6V0A2, ATP5F1A, LLGL1, ENDOU, FLVCR2, RECK, INSR, SPTBN5, SPTBN4, SPTBN2, CFAP410,
PRF1, GP1BA, EDNRA, EDNRB, CABP2, CABP1, CAVIN2, BMX, OR5B17, CCDC6, OR6X1, KEL, STAB1, STAB2, ECE1, OR6C75, OR6C74, CAV2, CAV3, CAV1, SKAP2, SKAP1, KIR3DL1, KIR3DL2, KIR3DL3,
SIGMAR1, OR2T10, OR2T11, OR2T12, OR7G2, OR7G3, OR7G1, ZP1, ZP3, ZP2, ZP4, TTYH3, OR9Q2, OR9Q1, HTR2A, HTR2C, HTR2B, P2RX7, ATP5PO, ATP5F1B, MET, NHERF2, NHERF1, GABRQ, GABRP,
GABRE, GABRD, KRT19, OR3A1, OR3A2, OR3A3, GRIA3, OR8H1, OR8H2, OR8H3, CHRFAM7A, GNG5, OMG, CYBB, CTNS, FRS2, B4GALT1, FCN1, OR5L1, OR5L2, PTPN3, GPR50, OR4B1, AJAP1, HCAR2,
HCAR1, HMOX2, KARS1, PDCD10, OR14K1, PRNP, TMEM59, OR1B1, MGST2, VAPA, DMTN, CBLIF, PRKG1, PDGFRB, PDGFRA, AGRN, OR13A1, F2R, IHH, NTSR2, NTSR1, OR4D11, BAG4, IL1RAP, KANK1,
FZD9, OR10W1, PICK1, LPXN, CSF3R, TYRO3, MME, ALOX15B, ITLN1, TULP3, TULP1, MC5R, LPAR3, LPAR6, LPAR4, LPAR5, LIMS1, ACKR3, GPER1, C5AR2, C5AR1, OR51F1, OR51F2, ARHGEF2, CDH8,
RHBG, MAEA, CDH2, RBSN, AOC3, SLC7A8, SLC7A5, SLC7A3, AMER2, ADGRF1, ADGRF2P, ADGRF3, ADGRF4, SLITRK6, PIK3C2A, OR2V1, OR2AP1, DCSTAMP, GPR45, GHR, PAFAH1B1, OR1J2, OR1J1, CHRM5, CHRM4,
CHRM3, CHRM2, CHRM1, JAML, RHBDF2, CTNND1, OR5AP2, DUSP15, GSK3B, CARD11, GPR141, FGF10, GPBAR1, KCNJ12, KCNJ16, OR56B4, OR56B1, MLC1, CDC42SE2, CDC42SE1, OR5AK2, AKTIP, TNFRSF10C, CLCA2, OR14A16,
OR11G2, AQP1, SLCO5A1, NHS, NOS3, SMAGP, RHAG, LAMP5, LAMP1, TRPM8, TRPM4, CD81, CD86, SLC8A1, CD8A, CD8B, KIRREL1, SLC51A, SLC51B, RTN4RL1, RTN4RL2, NCAM1, NCAM2, TICAM2, FER,
FES, DLG1, KIR2DS4, SLC28A1, OR2H2, OR2H1, BIN2, SYTL1, SYTL2, OR51Q1, OR10G4, PLEKHH2, IL10RB, MSLN, DNAJB4, CIB1, CELSR3, CELSR2, CELSR1, SVIL, CLCNKB, ATP6V0D2, FCAR, PTPN2, PTPN7,
PTPN4, ARRB2, GPNMB, AGPAT3, HTR4, SLC34A1, SLC34A2, OR2AE1, CCNY, CD302, DLG4, ADRA1A, ADRA1B, ADRA1D, GABRG3, GABRG1, FRMPD2, CHP2, MLKL, KIF18A, TGM3, OR5AC2, RALB, RALA, OR10G7,
OR10G6, OR10G3, OR10G2, OR10G9, GRIK1, GRIK2, GRIK3, GRIK4, GRIK5, GLRA1, XCR1, INPP5K, CNST, ADAM28, ANXA3, SLC19A2, TRGC2, FAF1, PGM5, BCAP31, PXN, MMP17, KCNK18, GPRC5D, GPRC5A,
GPRC5C, TSC1, RIGI, GPR17, OR8K1, OR8K3, GNB1, RP2, SYMPK, ADGRV1, CLN3, OR51I1, OR51I2, HRAS, OR52I2, OR52I1, GPR179, GPR171, GPR174, GPR176, SH3YL1, FLNB, OR5I1, LANCL2, APLP1,
OR4M2, OR4M1, SCTR, OXER1, SGIP1, LTB4R, PGAP6, SGMS2, EPS15, OR14A2, OR1G1, LPP, ARL4D, ARL4C, JAM2, PSEN1, VIPR2, VIPR1, CACNG8, CACNG3, CACNG6, CACNG7, COPB1, SNX18, ICAM4,
NRG1, NRG3, CORIN, PPIP5K1, CLASP2, CLASP1, OR10T2, CLEC2D, OR6B1, OR6B2, OR6B3, MRGPRX4, MRGPRX1, MRGPRX3, MRGPRX2, AXIN1, CD33, CD34, CD36, CD37, APCDD1, OR7A2P, CD3D, CD3E, CD3G,
OR9K2, PLCE1, DEF6, FCGR3A, FCGR3B, CD22, CCR10, OR51A4, OR52A1, RHOB, RHOA, RASGRF1, RASGRF2, NCS1, TRAF6, OR5A2, OR5A1, GRM8, GRM4, GRM6, GRM7, OR4E2, OR4C46, OR4C45, FLT4,
GPR78, FLT1, COL25A1, TSHR, OR14I1, OR4X1, OR4X2, TMED10, SLCO6A1, CD180, TLN2, LCK, OR5AS1, SDC4, SGCE, SGCD, SGCB, NKD2, CNTN2, DGKZ, DGKQ, DGKH, DGKD, EMCN, FLOT1,
FLOT2, EXOC1, ANK1, ANK2, ANK3, RAMP3, SSH1, OR8K5, MYO9B, GPR153, ATRAID, EPHB3, EPHB1, EPHB4, MELK, MC2R, C6orf89, TENM2, GOPC, OR56A5, STEAP2, STEAP4, CBL, SLC22A6, SLC22A9,
ABCA7, ABCA3, NMUR2, NMUR1, MAS1, RNF34, PALS1, FAM110C, SPTB, SNTG1, SNTG2, CHRNB1, CHRNB3, CHRNB2, CHRNB4, HBEGF, MAP2K2, OR4P4, GRPR, OR2B11, OR5AN1, SPPL2B, GAP43, ATP1A4, ATP1A3,
ATP1A2, ATP1A1, SPHK1, KISS1R, NRXN1, OR4D9, CFLAR, HLA-DPA1, DENND4C, ITGB1BP1, ZAP70, RAC3, RAC1, GALR3, GALR2, GALR1, MRC1, MYO1G, MYO1C, MYO1A, TAX1BP3, SLC39A14, BMP1, TTC8, MPZ,
GRIN2B, GRIN2C, GRIN2A, GRIN2D, IL6ST, OR8S1, ZFYVE27, CDK16, CDK14, MMP25, HLA-DRB3, HLA-DRB4, HJV, AAMP, IL6R, PARD6B, PARD6A, OR2G3, OR2G2, OR2G6, STOML2, FBLIM1, NT5E, GNAS, SLC43A1,
TREML1, OR51T1, MUC20, OR52J3, WWC1, GPR101, EPM2A, MISP, ACTR2, GNRHR, OR5V1, LGR5, LGR4, TMEM127, TMEM123, S100A9, S100A8, S100A6, TUSC3, SHB, SHH, OR1D4, STX6, TFR2, MLNR,
SMO, CX3CR1, ATP8B2, ATP8B1, ATP8B4, MCOLN1, RTN4R, ACVRL1, PLP1, PLP2, OR6A2, IGHM, DAB2IP, TRDN, MCC, FERMT1, NISCH, CR1, CD63, CD68, OR7A17, PSCA, PKN1, KCNE2, KCNE1,
CSNK1D, OR51L1, CUBN, OR52B6, OR52B4, SLC28A3, ACKR5, GPR183, KCNIP2, RAB23, RAB25, GLRA3, GLRA2, ARRDC4, ARRDC1, ARRDC2, ARRDC3, OR4C15, OR4C16, OR4C11, OR4C13, OR4C12, TGFBR1, OR2AJ1, TJP1,
OR5AR1, SLC3A2, SLC3A1, OR1L8, OR1L4, OR1L6, OR1L1, OR1L3, NLRP10, CACNB3, CACNB2, CACNB1, CACNB4, GNAT2, PCDH7, ATF4, PLPP3, PLPP1, KIAA0319, PTGER4, PTGER1, PTGER2, PTGER3, OR13C4, OR13C5,
OR13C2, OR13C3, OR13C8, OR13C9, TNFRSF8, PLSCR4, OXTR, NCKAP1L, PARM1, CA9, CA2, CA4, OR10Q1, RAPSN, TRGV3, TRPV5, TRPV4, TRPV6, TRPV2, FGFR4, FGFR2, FGFR3, FGFR1, AVPR2, AP2S1,
PTGFR, TRAT1, SUSD2, SLC26A11, PATJ, SDCBP, OR13D1, OR12D1, OR12D2, OR12D3, BRS3, OR2W3, OR2W1, SLC39A1, SLC39A2, SLC39A4, SLC39A6, RET, OR51D1, CYLD, HCRTR2, OR52E8, OR5F1, SLC23A1, OR52W1,
CORO1A, GPR22, GPR20, GPR21, GPR26, GPR25, KCNMB3, KCNMB2, KCNMB4, PLXNB1, OR4S1, OR4S2, GYPA, GYPC, SNAP25, SNAP23, TNFSF12, TNFSF11, OR52A4P, ASPH, SSTR2, SSTR5, SSTR4, LDLRAP1, CTNNB1,
WNK2, ATP1B2, ATP1B1, SNX5, ORAI1, GABRA5, GABRA4, GABRA6, GABRA1, GABRA3, GABRA2, NPY5R, NEU1, NEU3, OPRL1, SLC30A5, SCNN1G, HLA-DPB1, XKR8, RAF1, EFNA4, EFNA3, MACF1, OR6Q1, SIGLEC9,
SIGLEC6, SIGLEC1, FOLR2, LILRB1, CDC42, PLCH2, OPN1MW2, NPSR1, SLC16A8, SLC16A1, SLC16A3, SLC16A4, SLC16A7, SLC16A6, CACNA1A, CACNA1C, CACNA1D, CACNA1F, SLC22A13, PJA2, DDR1, OR6M1, DSG2, KCNJ6, KCNJ4,
OR2J2, OR2J3, NME1-NME2, TMEM198, RNF43, IL17RC, IL17RA, TEC, REPS1, RAP2B, DAPP1, OR4K5, OR4K1, OR4K2, GJB1, GJB3, GJB2, GJB5, GJB4, MARCHF1, TMEM100, OR2AG2, OR2AG1, QRFPR, NME1,
NME2, EPB42, EPB41, TIAM1, OPRD1, NHERF4, ATP8A2, ATP8A1, CYP4A11, OR10A3, OR10A2, OR10A5, OR10A4, OR10A7, OR10A6, PDZD11, UMOD, DSTYK, NF2, OR6Y1, LEPR, OR6C65, SCARB1, NCF1C, TRPC3,
TRPC6, TRPC4, TNFSF15, TNFSF14, OR2T29, OR2T27, NOD1, TCHP, CASP8, AKT1, AKT2, PKD1L3, HYAL2, NCF1, NCF4, OR8I2, DPEP1, OR2B2, OR2B3, OR2B6, IFNAR2, IRAK1, ACVR1C, GABBR2, SSTR1,
TNK2, ADGRG4, OR2S2, GPR151, GPR156, GPR158, TM4SF1, BACE1, PKP4, ELMO1, OR5K4, OR5K1, OR5K2, OR5K3, TIRAP, PLXDC1, NOXO1, RAB13, RAB14, OR4C5, OR4C6, OR4C3, DCBLD2, SLC35G2, SLC35G1,
PDYN, OR4K15, OR4K14, OR4K17, OR1A2, OR1A1, GFRA4, GFRA3, NECTIN2, EHD2, EHD1, SNX9, OR2A42, PDIA6, CD160, CD164, MUC1, CRB1, CRB3, CRB2, ADRB2, CD40LG, OR13F1, CCRL2, PPP1R9B,
POPDC1, BTC, BTK, HCRTR1, PRMT8, OR10V1, CD200, CX3CL1, SPINK5, OR51A7, CYTIP, HTR5A, ADA, CD1D, CD1E, CD1B, CD1C, CD1A, MC4R, OR52A5, SPAM1, CD14, CD19, ENPEP, OR4F15,
OR4F16, OR4F17, PLCG1, OR8A1, OR2Z1, FCGR1CP, FCGR1BP, KITLG, SLC46A1, OR51G2, OR51G1, ALOX15, ALOX12, SEMA6D, SEMA6B, SEMA6C, SEMA6A, SCN2B, OR7A10, DNER, OR5C1, IFITM3, ADGRE5, ADGRE1, ADGRE3,
ADGRE2, ATP11C, LIPH, OR5B12, CCDC88A, RXFP3, RXFP2, RXFP4, SLC26A4, SLC26A6, SLC26A8, LRRC8A, OR52H1, GPR52, GPR55, EFNA5, PPP3R1, OR1I1, EGFR, JAG1, AJUBA, CHRNG, CHRND, CHRNE, PROKR1,
PROKR2, CDH1, CDH3, CDH4, CDH7, CDH6, OR2J4P, RACGAP1, SLC5A7, CARD14, SLC6A3, SLC6A1, SLC6A6, SLC6A5, SLC6A4, FMNL1, MAPRE1, SEPTIN5, YES1, HTR6, HTR7, PLEC, FNBP1, BTN3A2, BTN3A3,
OR11H1, OR11H6, OR11H4, MYO7A, OR6C76, OR6C70, ALK, LILRA6, TGOLN2, MAL2, AGTR2, AGTR1, CD4, CD5, CD2, CD9, CD274, MAS1L, ADCYAP1R1, ABCC4, ABCC2, RYR1, SLCO3A1, ENPP6, BTN3A1,
CCKAR, FOLR1, RIT2, RIT1, HRH4, HRH2, HRH3, TMPRSS11D, EDA, OR5P3, OR5P2, XPNPEP2, LHCGR, OR1Q1, GJA1, GJA3, GJA4, GJA5, GJA8, EIF2B1, NDRG1, PLPP5, SRC, PLAUR, SLCO1B3,
PIGR, PIGY, NTRK1, NTRK2, GPR3, CMKLR2, GPR4, PTOV1, PRLHR, AKAP7, DNAJC5, NEO1, ATP6V1B1, P2RY8, P2RY2, P2RY1, P2RY6, P2RY4, NUCLEOLIN, OR6T1, MEP1B, ANGPT1, GUCA1B, SLC67A1, SLC22A17,
SLC22A14, SLC22A12, SLC22A11, FFAR2, FFAR3, ERBB2, ERBB3, SHC1, FPR1, FPR2, FPR3, OR2A25, RHBDL2, CD300E, PTPRR, PTEN, OR2A1, OR2A2, OR2A5, OR2A4, OR2A7, PLEKHO1, OR51J1, LIPE, LIPI,
OR10AD1, GPR160, SLC4A10, OR5H6, OR5H1, OR5H2, OR4N2, OR4N4, OR4N5, GABRB2, GGTLC2, TOLLIP, IL1RAPL1, OR2T3, TMEM97, MTNR1B, MTNR1A, GNAI2, GNAI3, GNAI1, SLC16A5, OR1F1, GGT2P, GGT1, GGT6,
GGT7, GGT5, PTPRU, PTPRT, PTPRE, PTPRC, PTPRO, PTPRM, PTPRK, PTPRJ, IFIT5, GGTLC1, GGTLC3, TNFSF13B, APC2, SLC25A13, CLDN9, CLDN1, CLDN5, CLDN7, SNX27, ARAP1, RDX, FGFRL1, PARK7,
KIT, TNFRSF17, TNFRSF18, TNFRSF1B, AMBP, ERBIN, CCR6, OR7C2, OR7C1, AP2M1, OR6C3, OR6C2, OR6C1, OR6C6, OR6C4, GHSR, PDE9A, LRP12, MAS1LP1, BBS9, BBS1, BBS2, BBS7, SLC50A1, CLDN8,
MAL, OR2J1, ARF6, RAB11FIP2, CLIP3, CD44, CD40, PAK1, KCNG3, KCNG4, OR8D4, OR8D1, OR8D2, GAS1, OR2Y1, WASHC2C, FYN, FCGR2B, FCGR2C, CALCR, OR51B5, OR51B4, OR51B6, OR51B2, FCER2,
ANXA13, CD79B, CD79A, OR52D1, MAPKAP1, PTP4A1, PTP4A2, ULBP2, ULBP3, ULBP1, OR4F3, OR4F6, OR4F4, OR4F5, OR5B21, OR2AT4, HCN2, HCN4, SGK1, ACP1, CACNA1S, TMEM11, AMPH, ACP3, OR1N2,
OR1N1, HLA-DRA, IL17RB, IFNLR1, OR11A1, TEK, OR2A12, OR2A14, STXBP1, STXBP3, STXBP2, S1PR3, S1PR2, S1PR1, S1PR5, S1PR4, PRKCH, PRKCA, PRKCB, PRKCE, PRKCD, PRKCQ, SYK, FLT3LG, NSF,
PI4K2A, TLR2, TLR1, TLR4, PLEKHA1, ANLN, L1CAM, GZMA, GZMB, MYH10, SLCO4A1, OR6K3, OR6K2, OR6K6, SCIMP, MIP, GHRHR, SNCA, SLAMF1, PODXL, MC1R, ZAN, GAREM1, SLC9A6, SLC9A1,
ARHGEF39, ESR1, FAS, FAP, CFTR, TLCD3A, GLP2R, OR2L5, OR2L2, OR2L8, IFNL1, ADGRB2, OSCP1, LSP1, MYOT, MYOF, MYO6, INSRR, SLC12A7, SLC12A3, SLC11A2, OR4Q3, OR4Q2, FURIN, GJD3,
GJD2, CCR1, CCR2, CCR3, CCR4, CCR5, CCR7, CCR8, CCR9, S100P, CLDN20, CASP10, ATP2B1, ATP2B3, ATP2B2, ATP2B4, DLC1, C2CD5, CNTFR, TACR3, TACR2, TACR1, SH2B2, OR10K2, OR10K1,
PTCHD1, OR4A4P, OR6S1, ADI1, C9, CD320, PPP1R16B, SOCS7, SOCS6, IL1R2, ITPR3, IL7R, OR51A1P, ARFIP2, TRIP10, OR2D2, OR2D3, FGFBP1, TAS1R1, TAS1R3, TAS1R2, PLEK2, PACSIN2, OR10AG1, OR52M1,
GPR135, GPR139, PNPLA2, GPR88, GPR82, GPR83, GPR84, NOXA1, FASLG, MPDZ, BEST3, BEST2, BEST1, BEST4, PDPK1, OR13H1, ACE2, OR2L13, SRGAP3, SRGAP2, DYNAP, PTK2B, PROM1, SLC41A1, SLC41A3,
CNTN1, CNTN4, IQGAP1, OR10C1, ATP6V1G3, ATP6V1G1, LAMTOR1, STRN3, KDR, GPSM1, SLC22A1, SLC22A8, PILRB, KL, OR10X1, AMOT, OR7D2, OR7D4, DYSF, HTR3A, OR2F2, ATP4A, ATP4B, PKHD1, ADORA2A,
ADORA2B, CD72, GNB1L, OR8G1, OR8G2P, MAGI2, OR10D4P, BST1, BST2, GCSAM, LY6D, OR51M1, GPR37L1, CMKLR1, OR52E6, OR52E5, OR52E4, OR52E2, SCAMP5, TSPAN1, TSPAN4, TSPAN9, OR5M8, OR5M9, OR5M3,
HSP90AA1, RAB35, OR4A5, HSPA8, LIFR, SHROOM4, BDKRB1, BDKRB2, NOSTRIN, CYP4F2, OR52K2, OR1C1, OR11H12, SEPHS1, VASP, IFNGR2, GGTA1P, RPS3, RPSA, ADRB1, ADRB3, ACSL6, NEDD4, NEURL1, TMPRSS2,
TMPRSS5, TMPRSS6, ANO5, ANO6, ANO7, ANO1, OR52R1, OR10P1, GIPR, MELTF, SLC1A5, SLC2A4, SLC2A1, OR6F1, CEACAM1, CEACAM5, CEACAM6, CEACAM8, OR6C68, ADD3, ADD2, ADD1, PKD2L1, JADE1, OR9G4,
OR9G1, DPP4, GOT2, OR2T8, OR2T6, OR2T4, OR2T5, OR2T2, OR2T1, DUSP3, OR51E2, RHCG, FFAR1, SEMA4D, SEMA4G, GLP1R, SCN4B, KCNQ4, KIR2DL3, KIR2DL2, KIR2DL1, KIR2DL4, ADGRG7, ADGRG5, ADGRG3,
ADGRG2, MGAM, VN1R2, VN1R1, VN1R4, MYH9, CADM1, PIP5K1C, PIP5K1A, GNRHR2, GPR39, GPR32, GPR35, OR1K1, CAPN2, CLDN12, CLDN11, CLDN16, CLDN17, CLDN14, CLDN15, CLDN18, CLDN19, IGFLR1, PIM1,
LTB4R2, NFASC, PARVB, NTM, AVPR1B, AVPR1A, MCHR2, MCHR1, YIPF3, SPTAN1, UNC93A, OR10H2, OR10H3, OR10H1, OR10H4, OR10H5, C3AR1, USP8, USP6, MYO5B, OR6N1, OR6N2, PTH1R, PDE4A, ARC,
GIPC1, MEGF10, ATRN, SELENOK, SLC7A10, GNGT2, CAVIN1, ITGA9, ITGA5, ITGA6, ITGA7, ITGAX, ITGAM, ITGAE, IGF2R, SLC36A1, ART1, CRTAM, UPK2, CFB, ITGA2B, PTCH1, UPK1A, PTPN12, LPAR1,
TDG, CIP2A, EBP, LNPEP, RAB3GAP2, SLC36A2, FCER1G, SH3KBP1, EVI2B, SLC18A3, SLC18A2, SLC17A4, SLC17A7, SLC17A1, SLC17A2, CHMP4A, CHMP4B, STS, PPP3CB, ADRA2A, ADRA2B, SYT1, SYT2, SYT6, IGKV1-17,
MARCO, SMPD2, ENO3, CNGB1, CCDC70, MAP1B, UNC5A, EPB41L1, EPB41L2, EPB41L5, WNT3, WNT1, WNT6, WNT4, BOC, CNR2, ADAM11, ADAM15, ADAM17, PCSK9, PPP1R13B, MPHOSPH9, MPHOSPH8, ADSS2, JPT2,
HLA-DMB, CDC42EP1, CDC42EP4, GPRC6A, C4B, ADCY4, ADCY6, ADCY8, ADCY9, SLC22A2, PCDHAC2, KCNA7, KCNA4, KCNA2, KCNA3, KCNA1, IGKV2-30, SERPINB2, HFE, SLC7A6, HLA-A, HLA-G, HLA-F, SLC7A1, RIPK1,
GLIPR1, EZR, SPART, ADGRL1, TSPAN12, TSPAN13, TSPAN14, TSPAN15, NOTCH1, RAPGEF3, EHMT1, ADIPOR1, CFAP418, GPC2, GPC3, GPC5, GPC6, ALDH3A1, CLEC1A, CLEC1B, TRIM4, DCC, CDH24, MOG, RILPL1,
IFI30, TRBC1, TRBC2, PLCD3, PLCD1, SOS1, CLEC4A, RYK, SLC38A5, SLC38A1, SLC38A2, RIF1, NCR3, SCN1B, UBA52, FANCG, ATP10A, ATP10D, SLC6A20, CTSZ, EMB, PDPN, GPR65, ANO10, PDGFC,
VAV1, UBAC1, TSPYL2, CDH17, NTN4, NRP2, STRAP, STRA6, SIGLEC16, SIGLEC14, SIGLEC15, NLGN1, HS6ST1, YWHAH, ROCK1, HTR1B, PLD2, RRP8, SCNN1D, BCORL1, AQP11, AMN, EPHA8, EPHA4, ARL2,
TH, IGKV3-11, IGKV3-15, ARL13B, SLC4A5, SLC4A7, SLC4A3, SLC4A2, SLC4A8, KNTC1, TRAK2, IGSF6, ITGB6, KCNA10, FGR, FGG, FGA, FGB, LY96, RCE1, ABCB1, KCNV1, LRP2, LRP6, LRP5,
LRP8, HLA-DOA, HLA-DOB, MAP2, MAP4, DAAM1, MSR1, CHRNA9, SIRPG, SIRPA, IGKV3-7, IL3RA, CDCA5, ASTL, RHBDL1, IGF2, IGF1, DYNLL1, DYNLL2, EPGN, SLC31A2, PCDHA10, PCDHA13, SFRP1, WBP4
